Organism: Homo sapiens
Source: Harmonizome dataset GO Biological Process Annotations 2015
Set type: biological process

Genes (3):
- ATP8A2 (ATPase phospholipid transporting 8A2)
- GAA (alpha glucosidase)
- TNNC1 (troponin C1, slow skeletal and cardiac type)

Set: involuntary skeletal muscle contraction
A process in which force is generated within involuntary skeletal muscle tissue, resulting in a change in muscle geometry. Force generation involves a chemo-mechanical energy conversion step that is carried out by the actin/myosin complex activity, which generates force through ATP hydrolysis. Involuntary skeletal muscle is skeletal muscle that is not under conscious control. (Gene Ontology, GO_0003011)
Link: http://amigo.geneontology.org/amigo/term/GO:0003011
